# 7,8-DIHYDROXYFLAVONE

Organism: Homo sapiens
Source: DGIdb

Targets (8):
- TP53 (tumor protein p53): DTC
- KDM4E (lysine demethylase 4E): DTC
- ALOX15 (arachidonate 15-lipoxygenase): DTC
- HPGD (15-hydroxyprostaglandin dehydrogenase): DTC
- ALDH1A1 (aldehyde dehydrogenase 1 family member A1): DTC
- VDR (vitamin D receptor): DTC
- HSD17B10 (hydroxysteroid 17-beta dehydrogenase 10): DTC
- POLK (DNA polymerase kappa): DTC
